# MYB10 binding targets

Organism: Arabidopsis thaliana
Source: Plant Cistrome DAP-seq (O'Malley et al. 2016)
Assay: DAP-seq on native, methylated leaf genomic DNA
Peaks: 1181
Target rule: peak summit from 1,000 bp upstream to 200 bp downstream of the gene start

Genes with a peak near their start (424):
AT5G28500, AT3G02880, AT3G07480, AT1G51530, AT4G28450, AT5G26731, F3H, AT5G61240, AT5G53990, AT3G07460, AT2G42990, AT3G07290, AT3G48840, AT2G46320, AT4G24070, CP12-3, AT3G49330, AT1G75166, AT2G37670, BCAT-1, AT1G14170, AT5G13720, AT3G22540, AT5G55860, AT5G16330,
AT3G03150, STR18, YLS2, AT2G01600, 4CL3, ABA4, AT5G02580, AT1G11360, AT5G66120, MMZ1, SUT4, PUP3, WOX8, PD1, GSTF9, AT3G27600, AT1G16858, CCD1, AT4G35690, AT2G36295, AT3G10060, MKP2, AT1G24030, AT3G51700, BIOF,
SMT1, LETM1, AT5G51680, AT1G21475, AT4G25690, AT3G45680, AT1G16350, HCT, AT1G33700, AT2G06845, AT5G63290, SSP4, AT5G56770, ATMAP65-6, AT3G12900, CYP71A28, LUP5, AT1G12000, AT1G56400, AT5G44720, AT2G36410, AT1G80865, AT3G41979, AT2G45290, AT1G01880,
MTHFR2, ADT6, AT2G22930, MIR396b, AT1G15200, MAT3, AT2G33255, AT5G19485, AT1G26100, PDLP7, AT2G01023, RUL1, SDG25, AT3G45490, AT5G27470, G18F, RAN4, AT4G28460, ADT5, MAPKKK18, CRLK1, FER, AT4G24130, TBL33, AT1G15120,
AT2G36290, AT4G27570, AT5G10160, AT3G17998, AT5G50360, AT1G71691, AGL61, AT5G14150, MT1C, AT3G27570, TRA2, CYP705A1, AT1G75150, AT2G36881, AT3G49320, CKS, PMEPCRF, AT5G22310, AT3G16210, MAPR3, AT1G28815, 4CL1, SAM1, AT5G63060, CYP83A1,
AT4G29020, AT4G25692, MEE32, PSAT, TOC75-IV, TIL1, AT4G26980, AT1G21440, GSTU20, LOG5, AT2G30850, MTHFR1, MIR835, Pnsl5, AT2G42060, AT2G02960, AT5G05640, AT1G55210, ABCG26, RWP1, CBR, AT1G16310, PSK4, AT2G40435, AT5G53720,
AT2G21630, CLPP4, AGP19, MS2, DET1, ADT1, SAM-2, GRP23, AT1G69150, CYP86A8, LTPG2, AT2G07687, C4H, PES1, SAPX, AT1G65483, AT4G15820, LysoPL2, IAA28, AT4G03723, AT3G48180, AT5G39520, AT1G11785, AT5G24760, IPK1,
MYB84, TRM14, AT1G29880, AT1G50691, ALDH10A9, AT1G12460, AT3G54085, AT3G07470, DHNAT1, AT5G60060, AT4G01335, WAKL4, AT1G12230, AT5G01020, AT2G46550, AT3G28216, AT3G29034, AT4G08210, AT3G29630, AT5G19060, AT2G22370, AT1G74360, AT3G50800, UGT71C3, ACR6,
AT5G12300, AT1G74790, AT4G10510, AT4G03020, AT1G65481, CPFTSY, AT1G01890, AT3G49551, APR1, AT3G61962, AT1G11230, AT1G76070, ADH1, WLIM2b, AT1G06550, AT5G37350, AT4G39530, ABCG2, STP12, PROPEP3, ATG8F, AT5G53710, AT1G23640, VAMP725, GCL2,
AT1G36675, CPK33, AT5G66310, AT1G14430, AT5G20120, AT1G47970, AT4G30170, AT4G22753, TPX1, AT5G63300, 4CL2, AT2G36210, AT3G51710, AT1G35830, AT2G18210, AT4G40085, TRP1, AT1G66100, AT2G24700, AT1G06560, AT5G55340, CSA1, AT3G28220, ACLB-1, AT1G67700,
ERD9, EIF4G, G6PD6, CB5-B, AT4G06599, AT2G23910, AT4G38030, AT4G26880, LAC1, MYB3, CBL, RWA4, AT3G14360, AT1G23650, AT3G66652, AT3G03160, AT1G76550, AT5G47530, AT5G35100, AT1G21470, MLS, AT5G27890, AT3G06105, ALDH2B7, CAD9,
PAL1, AT2G39110, AT2G30150, AT3G11285, AT3G11490, AT1G31370, AT5G15870, AT3G54630, AT1G65230, AT2G22420, ftsh7, AT1G04840, AT1G28680, iqd17, AT4G21630, AT4G29970, AT1G26160, AT1G19485, WNK4, AT4G21926, AT4G32140, GLN1.3, UMAMIT8, AT4G27190, CYP704B1,
chx28, RAD52-2, SBTI1.1, ATR2, AT2G29040, NF-YA6, AT3G01980, ELF3, LPR1, AT5G62210, AT2G43800, AT5G15880, AT1G12451, AT1G23970, CDF1, AT1G16860, BIO1, AT5G40000, AT5G47700, AT1G22410, AT3G48450, YLS5, AT5G13900, AT1G75190, EMB1080,
TOP1ALPHA, BCDH BETA1, MLP423, AT1G05450, AT1G02210, AT1G58170, AT4G38040, AT5G47710, AT2G45300, AT2G26200, ATCAD4, AT1G18735, AT4G10820, AT2G02590, AT2G05500, AT1G72240, AT1G75160, AGP9, AT3G51230, AT1G60400, AT2G34185, AT1G19190, AT3G11810, AT3G62097, KAT5,
AT2G14255, AT5G20500, AT3G13590, AT1G05136, AT1G61610, cPT5, AT3G22121, AGP4, AT3G08890, CYCD4;2, AT1G66650, CYSC1, EMB1144, AT5G36920, PAL2, AT1G75180, GLN1;4, DML2, AT2G08986, TT4, AT1G07460, AT5G14160, AT5G21910, GUN1, AT1G24360,
AT1G20680, HTH, CESA5, AT5G58640, AT1G75600, CER4, AT5G22020, AT3G49560, AT5G27889, CCoAOMT1, TPD1, AT5G03900, AT5G63065, AT1G44970, PHT2;1, AT2G44430, ADT4, DFR, AT3G17130, XPL1, ALKBH2, AT5G16920, AT3G07730, AT4G04370, KCS10,
AT1G75163, AT1G07450, SK2, NIP7;1, SNOR108, AT1G66810, GLT1, AT1G48570, AT1G01350, AT1G76065, BZIP17, ATRAD17, AT2G18890, UGT89B1, AT5G41270, LARP1b, AT3G59080, MEE20, CM1, ATKDSA2, AT4G36820, CYP77B1, AT5G63063, AT1G11850

Family: MYB
Product: myb domain protein 10
GEO sample: GSM1925415
